# TMSB10

Organism: Homo sapiens
Source: miEAA, miRTarBase mature

microRNAs (5):
hsa-miR-27a-3p, hsa-miR-101-5p, hsa-miR-615-3p, hsa-miR-17-5p, hsa-miR-27b-3p
